# aniridia

Organism: Xenopus laevis
Source: Alliance of Genome Resources disease annotations
Evidence codes: IEA electronic annotation

An iris disease that is characterized by a complete or partial absence of the colored part of the eye.

Associated genes (6):
- pax6.S (paired box 6 S homeolog): implicated via orthology, IEA based on PAX6 (Hsa)
- elp4.S (elongator acetyltransferase complex subunit 4 S homeolog): implicated via orthology, IEA based on ELP4 (Hsa)
- pax6.L (paired box 6 L homeolog): implicated via orthology, IEA based on PAX6 (Hsa)
- trim44.S (tripartite motif containing 44 S homeolog): implicated via orthology, IEA based on TRIM44 (Hsa)
- trim44.L (tripartite motif containing 44 L homeolog): implicated via orthology, IEA based on TRIM44 (Hsa)
- elp4.L (elongator acetyltransferase complex subunit 4 L homeolog): implicated via orthology, IEA based on ELP4 (Hsa)

Further genes annotated to more specific terms (2):
- itpr1.S (inositol 1,4,5-trisphosphate receptor type 1 S homeolog)
- itpr1.L (inositol 1,4,5-trisphosphate receptor type 1 L homeolog)

Identifier: DOID:12271
Synonyms: absent iris; AN; aplasia of iris; congenital aniridia; irideremia; isolated aniridia
Parent terms: is a iris disease; is a Hereditary Eye Diseases; is a Eye Abnormalities
Child terms with annotated genes: aniridia 1 (2); Gillespie syndrome (2)
